ZNF37A (zinc finger protein 37A)
Homo sapiens, ChEA3 tissue library, pancreas

Content: genes co-expressed with the factor in samples of this tissue

Co-expressed genes (300):
USP8, SFT2D2, FRK, KPNA5, RPAP2, SULT1B1, NOPCHAP1, ZNF37BP, TMEM45A, TMEM212, ASB3, FSIP2, ATP9B, EFCAB6, FAM228B, ASTN2, KIAA1328, FAM241A, MORC4, ZNF280D, BLOC1S6, ORC4, ODF2L, ZSCAN30, MIPOL1,
CYSLTR1, LCLAT1, EPB41L4A, ADAM32, HTN1, INTU, MYLK3, PEAK1, TBC1D8B, CCDC122, TMEM182, AGO3, ZNF383, LDHAL6CP, WDPCP, ZNF471, DDHD1, RP11-153M7.3, ZNF891, ZNF814, FBXO15, CCDC30, CNKSR3, DCDC1, ZNF506,
C4orf36, FTO, ADAMTSL3, ZNF791, TIGD1, CCDC169, ABCC9, GSG1, N4BP2L2, PUS7L, CFAP69, GABPB2, GYG2P1, PDE6A, CLN5, CFLAR, SLFN12L, CRYBB2P1, ZNF382, FCAR, SHPRH, FAM221A, HLA-DQA1, KIF6, GOLGA2P5,
ZNF793, RP11-307A17.2, GNRHR2, PARP15, IQCF3, CDKL5, CA5A, IGHVII-30-43, FCRL5, CSPG4P12, GTF2IRD2, EPPIN, HELB, RPS6KA5, ASPA, SLC35E3, EFHC1, ACACB, ZNF26, NIBAN3, ADGRD2, ZNF19, RP11-124L9.2, OPHN1, OLA1P3,
RDH16, NRDE2, POTEC, INPP5B, C2CD3, TBC1D32, USP33, MTRFR, GK5, SEPTIN7P2, VPS13B, AP002962.1, RASEF, PPP5D1P, MPV17L, GPR155, LRRC57, ZNF611, ZNF480, ZBTB8B, RP11-551L14.4, CFAP54, HINFP, AP4S1, REL,
CFAP74, SPN, NFX1, POU5F2, XKR4, STRC, SAG, PEX26, DAPK2, FBXW12, AC017081.1, AC017081.3, RP1-76C18.1, ZNF101, C2orf92, ZNF8, CYP4F8, AC073333.1, INSL6, ZNF556, XPNPEP3, RBM28, ARHGAP22, BAZ2B, GRM6,
CA5B, RNF115, ZNF585B, RP11-455G16.1, ZC3H11D, GRAMD4P3, CACNB4, BCAS3, ZNF713, ALPK1, KCTD19, CFAP97D1, ALOX12P2, OPRM1, ZNF665, MCF2L2, CCDC90B, SCAND2P, CCL16, SPATA6L, UGGT2, FAM227A, NEDD4, CHST12, HTRA4,
SRARP, ZNF347, HERC2P8, ZC3H12D, GLIPR1L2, SIGLEC10, PRSS40A, ZNF445, RAD51D, OR7D2, ZNF829, ABCA9, ZNF562, IL12RB1, MDM4, USHBP1, HERC2P5, ZNF527, NMNAT1, PCDHA4, MTRNR2L6, KCNV1, ZBTB37, SLC2A11, RP11-526A4.1,
SZT2, LPIN1, NAIP, SFXN2, GTF2IP7, RP11-1023L17.1, TSPAN10, NUBPL, ZNF519, MAB21L3, C5AR2, FAM153B, WFDC1, EFCAB12, CTCFL, ACSM2A, TMC2, MGAT4C, TMEM192, ZNF774, STARD9, SMAD2, POLR1HASP, TOGARAM2, GOSR1,
SSBP2, SLC9A4, PGBD2, CCDC144BP, PCDHGA6, ATP6V0A2, ACOT11, KYNU, RP11-111M22.2, SPEF2, ZNF233, EFCAB5, TRIM73, HYKK, CATSPER2, SMG1P7, TRMT9B, SLC27A5, MTO1, BRD10, GSTM2, PCDHGA8, SCIN, CTC-281F24.3, TPH2,
ZNF529, TBCK, UTS2B, ATXN3, NXNL2, NANOG, HTR3B, SCAI, TPRXL, REDIC1, ZNF605, RP11-286N22.8, GFOD2, RP11-586D19.1, MOSPD2, ACSM2B, HLA-V, TEX9, PATJ, PRDM7, ADCY2, UNC80, ZNF224, KIR3DX1, SEC14L6,
BCLAF3, L2HGDH, AF111168.1, ZBTB8A, PLA2G4C, HERC2P9, GTF2IRD2B, C2orf81, MRPS17P1, KCNC4, SLC26A8, CENPC, KLRD1, TCEANC2, PIGL, FER, ZNF264, AC073065.3, PCF11, C12orf76, TCF23, AC079753.4, RP11-226E21.4, ARL17A, XRCC2
